# Superficial spreading melanoma

Organism: Homo sapiens
Source: Enrichr library Rare Diseases GeneRIF ARCHS4 Predictions
Set type: genes associated with a disease
Resource: https://www.ncbi.nlm.nih.gov/gene/about-generif

Genes (200):
ABCC1, ABL1, ACIN1, ACTN1, ACTN4, ACTR2, ADAM9, AFF4, AHNAK, AKT1, ANKRD52, ANO6, APH1A, APP, ARFGEF2, ARHGAP31, ARHGEF11, ARHGEF2, ATP13A3, ATP2B4, ATRN, B4GALT5, BCL9L, BLTP2, CALR,
CANX, CAPN2, CAST, CDC42BPB, CDC50A, CENPB, CHPF2, CIC, CLIC4, CLTC, CNOT1, CNOT12, COPA, CPD, CTNNA1, CTNNB1, CTNND1, CYFIP1, DENND5A, DLST, DNM2, DYNC1H1, ECE1, EIF4G1, ERF,
ESYT2, EXT1, FAM120A, FAM168B, FKBP10, FLII, FLNA, FLNB, FNDC3B, FOSL2, GALNT2, GANAB, GCN1, GNB1, GNG12, GNS, GPR107, HDLBP, HMGXB3, HNRNPUL1, HUWE1, IGF2R, IL13RA1, INF2, INPPL1,
INTS1, IPO7, IQGAP1, ISY1-RAB43, ITGB1, ITPR3, KDM5C, KHNYN, KIF13A, KIRREL1, LAMB1, LAMB2, LAMC1, LAMP1, LASP1, LIMA1, LMNA, LRP1, LRP10, LRRC59, MAPKAPK2, MGAT4B, MINK1, MLEC, MMP14,
MOGS, MPRIP, MRC2, MTPN, MYH9, MYO1C, MYO1E, MYO9B, MYOF, NCOR2, NDST1, NFE2L1, NIBAN2, NOMO1, NOP9, NOTCH2, NPLOC4, OSMR, P4HB, PACSIN2, PANK3, PARP4, PHRF1, PICALM, PIEZO1,
PIP5K1A, PKM, PLCB3, PLOD3, PLXNA1, PLXNB2, PPARD, PTPN11, PTPRK, PURB, PXN, RAB35, RAD23B, RALGAPB, RNF145, RNF169, RRBP1, SBF1, SBNO2, SDF4, SEC16A, SEC61A1, SELENON, SEPTIN9, SH3BP5L,
SH3PXD2A, SH3PXD2B, SHC1, SLC12A4, SLC39A7, SLC4A2, SMG5, SMURF1, SNX33, SP1, SPTBN1, STK24, STRN, SUPT6H, SURF4, SZRD1, TAOK2, TBC1D2B, TCF20, TEAD1, TGFBR2, TGOLN2, TIMP2, TLN1, TM9SF3,
TMBIM1, TMEM127, TMEM63B, TPM4, TRAM2, TRAPPC10, TRIM25, TRIO, TRIP12, TTYH3, UBE2Z, UBE3C, UBP1, UBQLN1, UBR4, UGGT1, UPF1, WDR1, WDR26, YKT6, ZC3H7B, ZDHHC5, ZDHHC7, ZFP91, ZSWIM8
